GO term: negative regulation of extrinsic apoptotic signaling pathway in absence of ligand
Species: Homo sapiens
Database: Gene Ontology annotations
Description: Any process that stops, prevents or reduces the frequency, rate or extent of extrinsic apoptotic signaling pathway in absence of ligand.
Identifier: GO:2001240
Synonyms: negative regulation of extrinsic apoptotic signalling pathway in absence of ligand
Parent terms: is a negative regulation of signal transduction in absence of ligand; is a negative regulation of extrinsic apoptotic signaling pathway; is a regulation of extrinsic apoptotic signaling pathway in absence of ligand
Regulates: negatively regulates extrinsic apoptotic signaling pathway in absence of ligand
Aspect: biological process
Evidence codes: IDA direct assay; IEA electronic annotation; IGI genetic interaction; IMP mutant phenotype; ISS sequence or structural similarity; TAS traceable author statement

Genes annotated directly (23):
- AKT1 (AKT serine/threonine kinase 1): involved in, TAS PMID:10748004
- MCL1 (MCL1 apoptosis regulator, BCL2 family member): involved in, IMP (has participant UniProtKB:O54918) PMID:20921992
- BCL2 (BCL2 apoptosis regulator): acts upstream of or within, IGI with MGI:MGI:99702 PMID:8358790
- MAP2K5 (mitogen-activated protein kinase kinase 5): involved in, IEA; ISS PMID:20551324
- MAPK7 (mitogen-activated protein kinase 7): involved in, IGI with UniProtKB:Q62862 PMID:20551324
- FYN (FYN proto-oncogene, Src family tyrosine kinase): involved in, IEA
- UNC5B (unc-5 netrin receptor B): involved in, IMP PMID:18469807
- CSF2 (colony stimulating factor 2): involved in, IDA PMID:10666185
- TERT (telomerase reverse transcriptase): involved in, IMP PMID:10449030
- IL1A (interleukin 1 alpha): involved in, TAS PMID:10748004
- GATA1 (GATA binding protein 1): involved in, IMP PMID:17167422
- PF4 (platelet factor 4): involved in, IDA PMID:10666185
- SNAI2 (snail family transcriptional repressor 2): involved in, IEA; ISS PMID:10518215
- KLF4 (KLF transcription factor 4): involved in, IDA PMID:20551324
- IL1B (interleukin 1 beta): involved in, IDA PMID:10748004
- RIPK1 (receptor interacting serine/threonine kinase 1): involved in, IEA
- TNF (tumor necrosis factor): involved in, IDA PMID:10666185; IDA PMID:10748004
- HSPA1B (heat shock protein family A (Hsp70) member 1B): involved in, IMP PMID:17167422; IEA
- NRG1 (neuregulin 1): involved in, IDA PMID:9553078
- BCL2L1 (BCL2 like 1): involved in, TAS PMID:8358789
- GDNF (glial cell derived neurotrophic factor): involved in, IDA (has input RET) PMID:10921886
- HSPA1A (heat shock protein family A (Hsp70) member 1A): involved in, IMP PMID:17167422; IEA
- IFI6 (interferon alpha inducible protein 6): involved in, IMP PMID:15685448
